Gene set: OV7
Species: Homo sapiens
Database: Harmonizome dataset CCLE Cell Line Gene CNV Profiles
Description: cell line derived from ovary (Cancer Cell Line Encyclopedia)
Set type: cell line
Association: gene-cell line associations by copy number variation of gene across cell lines
Measurement: copy number variation by microarray

High copy number (196):
HTR3C, GTF2H2, LOC647859, GSTA2, LINC00691, NAIP, NR1D2, UBE2E2, OSBPL10-AS1, SGO1, SGO1-AS1, RAB5A, EFHB, PP2D1, THRB-AS1, MIR4792, NKIRAS1, RPL15, UBE2E1, THRB, RARB, LINC00693, VENTXP7, STT3B, GADL1,
OXSM, NGLY1, TOP2B, MIR4442, LINC00692, KAT2B, NEK10, SLC4A7, EOMES, LRRC3B, TGFBR2, GUSBP9, ZNF860, OSBPL10, MIR4791, MYOM3, CNOT10, TMPPE, CCR4, SUSD5, CRTAP, GLB1, TRIM71, AZI2, GPD1L,
CMC1, KRTAP10-10, NDUFA7, KCNH8, CMTM6, CMTM8, CMTM7, DYNC1LI1, ZNF385D, SATB1, ZCWPW2, SETMAR, MIR4790, MIR3714, ARL8B, EDEM1, RBMS3, DAZL, SUMF1, PLCL2, EGOT, BHLHE40-AS1, BHLHE40, LOC339862, TBC1D5,
OXNAD1, DPH3, SULT6B1, CEBPZOS, CEBPZ, EIF2AK2, TSPEAR, ITPR1, RFTN1, COLQ, MIR4270, METTL6, TMEM185A, EAF1, HACL1, SH3BP5-AS1, COL6A4P1, NR2C2, CAPN7, FGD5-AS1, RBSN, MRPS25, SH3BP5, FGD5, LRRN1,
MIR563, SLC6A6, LINC00606, CCDC174, ANKRD28, BTD, CD320, HRH1, XPC, LSM3, TMEM43, CHCHD4, TRNT1, CRBN, IL5RA, SEC13, MIR885, GHRL, GHRLOS, LINC00852, GRIP2, SLC6A11, SLC6A1-AS1, FAM194C, LINC00312,
BRK1, FGD5P1, RAD18, SLC6A1, SSUH2, VGLL4, CAV3, OXTR, LHFPL4, TATDN2, HDAC11, FANCD2OS, LOC401052, CIDECP1, FANCD2, NUP210, WNT7A, EMC3, TPRXL, CNTN4-AS2, MKRN2, TAMM41, TMEM40, MKRN2OS, TSEN2,
TIMP4, PPARG, SYN2, ATP2B2, ATG7, SRGAP3, LINC00298, HSF2BP, IRAK2, FBLN2, VHL, CRELD1, PRRT3, PRRT3-AS1, THUMPD3-AS1, THUMPD3, SETD5, OGG1, BRPF1, CAMK1, TADA3, ARPC4, CAND2, RPL32, SNORA7A,
GRM7, SLCO1B3, IQSEC1, MTMR14, CNTN4, CHL1, LINC00620, CIDEC, IL17RE, JAGN1, IL17RC, CPNE9, TTLL3, RPUSD3, ARPC4-TTLL3, LMCD1-AS1, LOC100506393, AEBP2, LMCD1, PDE3A, SLCO1C1

Low copy number (291):
KCTD11, LOC100506172, CABP1, TBL1XR1, LRRC43, SLC22A8, EEF2, SNORD37, ATF5, TMEM14A, CTBP2, HAND2-AS1, HAND2, PPIB, SNX22, MIR192, MIR194-2, CIAO2A, SNX1, FAM66A, DEFB109A, DAPK2, ATG2A, CSNK1G1, NUP62,
IL4I1, ACAN, PRB2, SLA, GDPD4, TG, MYO7A, CLDN14, BABAM2, IQSEC3, NSUN5P1, SNORD115-6, TLCD4-RWDD3, SPDYE5, PMS2P3, POM121C, FAM90A1, SNORD115-7, DCP1B, LINC00940, CACNA1C-AS4, CACNA1C-IT3, ZNF705A, FAM66C, NQO1,
NOB1, MIR1538, NOL3, MATCAP1, EXOC3L1, HSF4, FBXL8, E2F4, TMEM208, FBXL9P, ELMO3, MIR328, SLC9A5, FHOD1, PLEKHG4, TPPP3, LOC283440, FKBP4, ITFG2, NRIP2, TULP3, CACNA1C-AS1, RHNO1, LOC100507424, NRN1L,
EDC4, CLEC6A, CCL26, HIP1, SLC38A7, VPS4A, COG8, NIP7, PDF, TMED6, NFAT5, DYNC1LI2, TERB1, NAE1, CA7, SPSB2, C12orf57, ATN1, VAMP1, MIR141, MIR200C, PTPN6, TAPBPL, CD27-AS1, CD27,
DSTNP2, RPL13P5, GAPDH, SCARNA12, IFFO1, PHB2, SCARNA10, MRPL51, NCAPD2, EMG1, ENO2, KCTD19, LRRC36, CDH16, CES4A, RRAD, CIAO2B, PDP2, TERF2, DPEP3, SLC12A4, CTRL, PSMB10, LCAT, FOXM1,
TRADD, B3GNT9, HSD11B2, AGRP, ZDHHC1, C16orf86, ENKD1, THAP11, NUTF2, CLEC4E, CLEC4D, MFAP5, AICDA, MIR3649, FBXL14, LRTM2, CDH5, BEAN1, LINC00920, GOT2, SNORA50A, SNORA46, CYB5B, NANOGNB, NANOG,
CLEC2D, TPI1, ING4, C3AR1, ACRBP, FOXJ2, CLEC4A, POU5F1P3, TNFRSF1A, CD163, CLSTN3, RBP5, C1RL, PLEKHG6, C1RL-AS1, C1S, C1R, DPPA3, APOBEC1, GDF3, LPCAT3, SCNN1A, SCARNA11, LPAR5, NOP2,
CHD4, NECAP1, LRRC23, CES3, PHAF1, CBFB, ESRP2, DPEP2, PSKH1, NFATC3, PLA2G15, ACD, PARD6A, RIPOR1, SNORD115-8, ATP6V0D1, GFOD2, LRRTM4, CENPT, LAG3, PTMS, PIANP, MLF2, CCL24, LINC00987,
PZP2P, PZP, MLXIPL, TBL2, BCL7B, GINS3, NDRG4, SETD6, LINC00942, ADIPOR2, CMTM1, CMTM2, CMTM3, CKLF-CMTM1, CKLF, CMTM4, TK2, CCL22, PRSS54, RIMKLB, CD69, PEX5, ACSM4, MIR140, ARL2BP,
CD4, HAS3, CHTF8, SNTB2, CLEC4C, LOC374443, ZNF384, GNB3, GPR162, P3H3, PHC1, M6PR, A2M-AS1, SLC7A6, NSUN5, TRIM50, FZD9, FKBP6, DDX28, CARMIL2, RANBP10, LOC100130700, TSNAXIP1, RAD52, MAF,
ADGRG1, ADGRG5, POLR2C, CCDC102A, COQ9, DOK4, SDR42E1, CIAPIN1, CCL17, MMP15, USB1, ZNF319, MIR138-2, CFAP20, CSNK2A2, CFAP263, ADGRG3, RSPRY1, PSME3IP1, CLECL1, CD163L1, CDCA3, USP5, CD9, UTP4,
KLRB1, LTBR, SMPD3, LINC00612, SLC7A6OS, DYNLRB2, DUS2, CTCF, LOC146481, ALOX15, LOC283914, A2M, COPS7A, SPP1, DDX19B, APOOP5
